regulation of cytokinesis (GO:0032465)
Caenorhabditis elegans, WormEnrichr library GO Biological Process GeneRIF Predicted zscore

Set type: genes predicted for the term from their co-expression with genes already linked to it

Genes (200):
acs-13, ani-1, apx-1, athp-1, C08F8.3, C27D9.1, C32D5.10, C49F5.6, C50B6.3, C50E3.5, C50F2.2, cbd-1, cdc-48.1, cdt-2, ced-3, cey-2, cey-3, cgh-1, chin-1, chs-1, cpb-3, cpg-1, crml-1, cye-1, cyp-31A2,
D1044.6, daf-18, deps-1, dgtr-1, dna-2, drp-1, duo-1, ect-2, efa-6, egg-1, egg-2, egg-3, egg-6, elli-1, F23D12.2, F26G1.1, F31F6.1, F31F6.3, F33E11.3, F45F2.10, F46B6.5, F52B5.2, F54E12.2, F55A12.5, F56C9.6,
gfat-2, gla-3, gld-1, gld-3, gld-4, gln-5, glp-1, gls-1, gsox-1, gyg-2, H04D03.2, hat-1, hcp-1, hcp-4, him-1, hpo-40, hrde-1, hsr-9, icp-1, ifet-1, ima-1, ima-2, inpp-4B, isw-1, K09E3.7,
K11H3.4, K12D12.5, kin-4, klc-1, klp-19, let-711, lex-1, lin-36, lotr-1, marc-3, mask-1, mcm-2, meg-1, meg-4, mel-28, memi-1, memi-2, memi-3, mex-1, mex-5, mip-1, mip-2, mre-11, mrp-4, msh-6,
mut-7, nasp-2, nefr-1, nemp-1, nmy-2, nos-1, nos-3, npp-10, npp-14, npp-3, npp-7, npp-8, npp-9, ntl-2.2, oma-2, oops-1, orc-1, orc-4, par-3, parp-1, perm-1, pgap-1, picc-1, pig-1, plk-1,
plk-3, pold-1, pole-1, pqn-59, ptc-1, puf-10, puf-11, puf-3, puf-5, puf-6, puf-8, pup-2, R04D3.3, R07B7.2, R10E4.11, R119.1, rad-54.L, rbm-26, rcor-1, rga-3, rict-1, rme-2, rmh-1, rnp-8, rpn-1,
rpn-2, samp-1, scc-1, sep-1, sin-3, smc-4, smc-6, snpc-1.2, spn-4, sqv-5, sumv-1, sun-1, sup-17, T07C4.3, T19B4.5, T24D1.2, T24D1.3, tbc-2, tbc-20, tbcd-1, tim-1, trcs-2, uba-1, ubxn-6, ufd-3,
ulp-2, unc-71, usip-1, usp-4, W04A8.6, W06B4.1, wago-1, wago-4, wdr-5.3, wee-1.3, xnd-1, xpf-1, Y41D4B.4, Y43E12A.3, Y48G1C.8, Y53F4B.9, Y56A3A.16, Y57A10A.31, Y65A5A.2, zif-1, ztf-20, zwl-1, zyg-11, zyg-12, zyg-9
